Set: REACTOME_SYNTHESIS_OF_BILE_ACIDS_AND_BILE_SALTS_VIA_24_HYDROXYCHOLESTEROL
Species: Mus musculus
Database: MSigDB 2026.2.Mm, Reactome pathways
Description: Synthesis of bile acids and bile salts via 24-hydroxycholesterol
Exact source: R-MMU-193775

Members (18):
Abcd3, Amacr, Cyp46a1, Akr1c6, Akr1c12, Akr1c21, Hsd3b7, Slc27a2, Akr1c18, Akr1d1, Akr1c13, Akr1c20, Slc27a5, Cyp39a1, Akr1cl, Akr1c19, Cyp27a1, Akr1c14
